Organism: Homo sapiens
Source: Probes & Drugs

Targets (4):
- CASP3 (caspase 3): biochemical pActivity 5.44
- SENP6 (SUMO specific peptidase 6): biochemical pActivity 5.64
- SENP7 (SUMO specific peptidase 7): biochemical pActivity 5.64
- SENP8 (SUMO peptidase family member, NEDD8 specific): biochemical pActivity 5.62

Compound: ML234 Analog
